GO term: social behavior
Species: Sus scrofa
Database: Gene Ontology annotations
Description: Behavior directed towards society, or taking place between members of the same species. Occurs predominantly, or only, in individuals that are part of a group.
Identifier: GO:0035176
Synonyms: social behaviour
Parent terms: is a behavior; is a biological process involved in intraspecies interaction between organisms
Aspect: biological process
Evidence codes: IEA electronic annotation; ISS sequence or structural similarity

Genes annotated directly (1):
- OXTR (oxytocin receptor): involved in, IEA; ISS

Genes annotated directly: involved in, IEA (16):
- ATXN1 (ataxin 1)
- ATXN1L (ataxin 1 like)
- CX3CR1 (C-X3-C motif chemokine receptor 1)
- EIF4EBP2 (eukaryotic translation initiation factor 4E binding protein 2)
- EN1 (engrailed homeobox 1)
- GRID1 (glutamate ionotropic receptor delta type subunit 1)
- GRP (gastrin releasing peptide)
- KCNQ1 (potassium voltage-gated channel subfamily Q member 1)
- MAPK8IP2 (mitogen-activated protein kinase 8 interacting protein 2)
- NLGN3 (neuroligin 3)
- NPAS4 (neuronal PAS domain protein 4)
- NRXN1 (neurexin 1)
- PTCHD1 (patched domain containing 1)
- SHANK1 (SH3 and multiple ankyrin repeat domains 1)
- SHANK2 (SH3 and multiple ankyrin repeat domains 2)
- TREM2 (triggering receptor expressed on myeloid cells 2)
